Organism: Homo sapiens
Source: BloodGen3 blood transcription modules
Method: co-expression across 16 blood transcriptome conditions

Genes (137):
- ABTB1 (ankyrin repeat and BTB domain containing 1)
- ACAA1 (acetyl-CoA acyltransferase 1)
- ACSS2 (acyl-CoA synthetase short chain family member 2)
- AIF1 (allograft inflammatory factor 1)
- ANKRD13A (ankyrin repeat domain 13A)
- AOAH (acyloxyacyl hydrolase)
- APAF1 (apoptotic peptidase activating factor 1)
- ARHGAP9 (Rho GTPase activating protein 9)
- ARID3A (AT-rich interaction domain 3A)
- ATP6V0D1 (ATPase H+ transporting V0 subunit d1)
- CAB39 (calcium binding protein 39)
- CAPZA2 (capping actin protein of muscle Z-line subunit alpha 2)
- CASP1 (caspase 1)
- CD300A (CD300a molecule)
- CD55 (CD55 molecule (Cromer blood group))
- CDKN2D (cyclin dependent kinase inhibitor 2D)
- CHMP2A (charged multivesicular body protein 2A)
- CKLF (chemokine like factor)
- CLEC12A (C-type lectin domain family 12 member A)
- CLEC4A (C-type lectin domain family 4 member A)
- CNIH4 (cornichon family member 4)
- CSNK1D (casein kinase 1 delta)
- CSRNP1 (cysteine and serine rich nuclear protein 1)
- CYBC1 (cytochrome b-245 chaperone 1)
- CYP4F3 (cytochrome P450 family 4 subfamily F member 3)
- CYTOR (cytoskeleton regulator RNA)
- DENND5A (DENN domain containing 5A)
- DHRS7 (dehydrogenase/reductase 7)
- E2F3 (E2F transcription factor 3)
- EHD1 (EH domain containing 1)
- FBXL5 (F-box and leucine rich repeat protein 5)
- FES (FES proto-oncogene, tyrosine kinase)
- FGR (FGR proto-oncogene, Src family tyrosine kinase)
- FKBP1A (FKBP prolyl isomerase 1A)
- FLOT2 (flotillin 2)
- FTH1 (ferritin heavy chain 1)
- FTH1P11 (ferritin heavy chain 1 pseudogene 11)
- FTH1P3 (ferritin heavy chain 1 pseudogene 3)
- G6PD (glucose-6-phosphate dehydrogenase)
- GAPDH (glyceraldehyde-3-phosphate dehydrogenase)
- GLIPR2 (GLI pathogenesis related 2)
- GRN (granulin precursor)
- H2BC12 (H2B clustered histone 12)
- HMGB2 (high mobility group box 2)
- HSPA1B (heat shock protein family A (Hsp70) member 1B)
- IFNGR1 (interferon gamma receptor 1)
- IL10RB (interleukin 10 receptor subunit beta)
- IMPDH1 (inosine monophosphate dehydrogenase 1)
- IQGAP1 (IQ motif containing GTPase activating protein 1)
- LAMP2 (lysosome associated membrane protein 2)
- LILRA2 (leukocyte immunoglobulin like receptor A2)
- LMO2 (LIM domain only 2)
- LOC730744
- LRP10 (LDL receptor related protein 10)
- LST1 (leukocyte specific transcript 1)
- MAPK1 (mitogen-activated protein kinase 1)
- MAPK3 (mitogen-activated protein kinase 3)
- MIDN (midnolin)
- MLKL (mixed lineage kinase domain like pseudokinase)
- MS4A6A (membrane spanning 4-domains A6A)
- MSRB2 (methionine sulfoxide reductase B2)
- MVP (major vault protein)
- MYD88 (MYD88 innate immune signal transduction adaptor)
- NABP1 (nucleic acid binding protein 1)
- NADK (NAD kinase)
- NBEAL2 (neurobeachin like 2)
- NCSTN (nicastrin)
- NFKBIZ (NFKB inhibitor zeta)
- NOP10 (NOP10 ribonucleoprotein)
- NOTCH1 (notch receptor 1)
- NRDC (nardilysin convertase)
- OSTF1 (osteoclast stimulating factor 1)
- P2RY13 (purinergic receptor P2Y13)
- PACSIN2 (protein kinase C and casein kinase substrate in neurons 2)
- PADI4 (peptidyl arginine deiminase 4)
- PARP9 (poly(ADP-ribose) polymerase family member 9)
- PCNX1 (pecanex 1)
- PELI1 (pellino E3 ubiquitin protein ligase 1)
- PELO (pelota mRNA surveillance and ribosome rescue factor)
- PHF21A (PHD finger protein 21A)
- PICALM (phosphatidylinositol binding clathrin assembly protein)
- PLIN3 (perilipin 3)
- PLOD1 (procollagen-lysine,2-oxoglutarate 5-dioxygenase 1)
- PPM1M (protein phosphatase, Mg2+/Mn2+ dependent 1M)
- PPP1R15A (protein phosphatase 1 regulatory subunit 15A)
- PPP1R18 (protein phosphatase 1 regulatory subunit 18)
- PPP2R5A (protein phosphatase 2 regulatory subunit B'alpha)
- PRCP (prolylcarboxypeptidase)
- PRKCD (protein kinase C delta)
- PTEN (phosphatase and tensin homolog)
- PTPN12 (protein tyrosine phosphatase non-receptor type 12)
- PTPRE (protein tyrosine phosphatase receptor type E)
- PYCARD (PYD and CARD domain containing)
- RAB24 (RAB24, member RAS oncogene family)
- RAB32 (RAB32, member RAS oncogene family)
- RAB5IF (RAB5 interacting factor)
- RARA (retinoic acid receptor alpha)
- RASSF2 (Ras association domain family member 2)
- RBMS1 (RNA binding motif single stranded interacting protein 1)
- RPS6KA1 (ribosomal protein S6 kinase A1)
- RXRA (retinoid X receptor alpha)
- S100A6 (S100 calcium binding protein A6)
- S1PR4 (sphingosine-1-phosphate receptor 4)
- SELL (selectin L)
- SFXN4 (sideroflexin 4)
- SIGLEC10 (sialic acid binding Ig like lectin 10)
- SLA (Src like adaptor)
- SLC15A3 (solute carrier family 15 member 3)
- SLC15A4 (solute carrier family 15 member 4)
- SLC31A2 (solute carrier family 31 member 2)
- SLC40A1 (solute carrier family 40 member 1)
- SLC9A1 (solute carrier family 9 member A1)
- SMAP2 (small ArfGAP2)
- SNX27 (sorting nexin 27)
- STAT3 (signal transducer and activator of transcription 3)
- STAT5B (signal transducer and activator of transcription 5B)
- STX10 (syntaxin 10)
- SYK (spleen associated tyrosine kinase)
- TBC1D14 (TBC1 domain family member 14)
- TBL1X (transducin beta like 1 X-linked)
- TCIRG1 (T cell immune regulator 1, ATPase H+ transporting V0 subunit a3)
- TIMP1 (TIMP metallopeptidase inhibitor 1)
- TKT (transketolase)
- TLN1 (talin 1)
- TMEM91 (transmembrane protein 91)
- TNFRSF1B (TNF receptor superfamily member 1B)
- TNFSF13B (TNF superfamily member 13b)
- TOM1 (target of myb1 membrane trafficking protein)
- TPD52L2 (TPD52 like 2)
- TPST2 (tyrosylprotein sulfotransferase 2)
- TST (thiosulfate sulfurtransferase)
- TXN (thioredoxin)
- USP3 (ubiquitin specific peptidase 3)
- ZFP36 (ZFP36 zinc finger CCCH-type)
- ZMIZ1 (zinc finger MIZ-type containing 1)
- ZNF106 (zinc finger protein 106)
- ZYX (zyxin)

Module: M13.1 Inflammation
Module aggregate: A35
